Organism: Homo sapiens
Source: Harmonizome dataset GWASdb SNP-Phenotype Associations
Set type: phenotype
Association: gene-phenotype associations by manual GWAS curation
Measurement: genetic association by data aggregation from genome-wide association and other genetic association studies

Genes (208):
CFH, ARMS2, SKIC2, CFHR4, HTRA1, C3, CFB, KCNT2, CFHR1, PLEKHA1, C2, APOC1, CFHR5, CETP, SYN3, F13B, ASPM, ZBTB41, COL8A1, CFHR3, SLC16A8, NOTCH4, TGFBR1, CFHR2, CRB1,
MCUB, RAD51B, NELFE, BTBD16, TNXB, ADAMTS9-AS2, WHR1, REST, COL10A1, B3GLCT, EGFL8, RNF5, AGPAT1, PLA2G12A, TOMM40, ABCA1, GPR152, MAP2, ADD3, NECTIN2, RREB1, TNFRSF10A, LOC284395, SCN4A, EHMT2,
LY6G6F, PTGES3, CNKSR2, FBXO15, SNTG1, ANKRD45, TYR, BTBD2, SNHG32, DAZAP1, YY1AP1, ADCYAP1R1, EPB41L4A, CAP2, CAPN7, OBSCN, SET, MSN, METTL16, RIMS3, FRAT2, ELP2, NFIB, FILIP1L, OSBPL6,
CLIC5, SKA1, DOK5, GLI3, PRKAG3, SNORD48, CTNNA2, TOMM34, GJA8, SLC27A2, FSTL5, ARL15, MYO16, MTA1, INHBC, SLC9C2, SCGB2A2, APBB1IP, SLC24A5, KLHL20, AIP, VAV2, CHCT1, DARS2, MAP3K19,
NAPEPLD, SAPCD1, ROBO1, NAA30, ADAMTS17, CNTNAP4, NDST3, ADCY2, UNC13C, ABCA4, MSH5, TRMT13, LIPC, ANTXR1, DCC, SLC35A3, TNS1, ANKRD16, PLCB1, DAOA-AS1, RNF125, CLUL1, AIF1, IGFBP7, GRID2,
KLF12, YOD1, LY6G5C, AGL, RRP1, FSIP1, NKAIN3, KIF21B, TNFRSF10A-DT, PADI1, MAP2K1, POLR2B, TNFRSF13B, NALF1, FAM177B, GART, RMDN2, CSMD1, OR1Q1, AKAP12, ABL1, SLC14A2, PRKN, NCAM2, AOAH,
ATP6V0A4, PAK5, PFKFB2, DXO, DIS3L, TEX9, AKAP13, TCF7, OPCML, GFOD1, MCC, TNIP2, WDPCP, KIAA1549L, ACP3, LARGE1, LAMP5, PADI4, ITPR1, SLC6A5, PROM1, ZW10, PTPRN2, MBTPS1, RYBP,
GRAMD2B, TSPEAR, ETV6, USP28, ADAM12, TANC1, NXN, PTPRT, VIT, LRRK1, KCNIP1, SPOCK1, TNR, FAM193A, DCDC2, ANKRD12, ETV1, PRELID2, CACNA2D1, TACC2, ITGAE, PAPPA2, LOC100288798, ATXN1, ARL6IP5,
ZNF516, RIN3, SV2C, FAM171A1, KDM4B, AGPAT2, KCNJ6, FER1L6-AS1

Gene set: abnormality of the macula
An abnormality of the macula lutea is an oval-shaped highly pigmented yellow spot near the center of the retina. (Human Phenotype Ontology, HP_0001103)
Link: http://jjwanglab.org/gwasdb/gwasdb2/gwasdb2/go_trait/HP:0001103
